# TG(16:0/20:4(5Z,8Z,11Z,14Z)/22:2(13Z,16Z))

Organism: Homo sapiens
Source: Harmonizome dataset HMDB Metabolites of Enzymes
Set type: metabolite
Association: protein-metabolite associations by manual literature curation
Measurement: association by literature curation

Genes (34):
APOA1, APOA4, APOA5, APOB, APOC3, APOE, CD36, CEL, CES1, CETP, CPT1A, CPT1B, CPT2, DGAT1, DGAT2, LIPA, LIPC, LIPE, LIPF, LIPG, LPL, MGLL, MOGAT1, MOGAT2, MOGAT3,
MTTP, P4HB, PLB1, PNLIP, PNLIPRP1, PNLIPRP2, PNPLA3, PNPLA4, SLC27A1

Link: http://www.hmdb.ca/metabolites/HMDB44379
